NCI-H2452
Homo sapiens, Harmonizome dataset GDSC Cell Line Gene Expression Profiles

disease: mesothelioma (Cell Line Ontology, CLO_0008077)

Set type: cell line
Association: gene-cell line associations by differential expression of gene across cell lines
Measurement: gene expression by microarray

High expression (111):
- SLC8B1 (solute carrier family 8 member B1)
- PSG7 (pregnancy specific beta-1-glycoprotein 7)
- GNA12 (G protein subunit alpha 12)
- IFIT3 (interferon induced protein with tetratricopeptide repeats 3)
- TNXB (tenascin XB)
- DYNC1LI1 (dynein cytoplasmic 1 light intermediate chain 1)
- CUL2 (cullin 2)
- SAMHD1 (SAM and HD domain containing deoxynucleoside triphosphate triphosphohydrolase 1)
- HACD1 (3-hydroxyacyl-CoA dehydratase 1)
- CORO2B (coronin 2B)
- KLHL4 (kelch like family member 4)
- PSG1 (pregnancy specific beta-1-glycoprotein 1)
- ERCC6 (ERCC excision repair 6, chromatin remodeling factor)
- RAB8B (RAB8B, member RAS oncogene family)
- ITSN1 (intersectin 1)
- PSG4 (pregnancy specific beta-1-glycoprotein 4)
- PSG2 (pregnancy specific beta-1-glycoprotein 2)
- SLC15A3 (solute carrier family 15 member 3)
- STAM (signal transducing adaptor molecule)
- PI4K2A (phosphatidylinositol 4-kinase type 2 alpha)
- ATP10D (ATPase phospholipid transporting 10D (putative))
- COBLL1 (cordon-bleu WH2 repeat protein like 1)
- IQGAP1 (IQ motif containing GTPase activating protein 1)
- CTNNAL1 (catenin alpha like 1)
- MPZL1 (myelin protein zero like 1)
- NEDD4 (NEDD4 E3 ubiquitin protein ligase)
- BDKRB1 (bradykinin receptor B1)
- PSG5 (pregnancy specific beta-1-glycoprotein 5)
- TMEM50A (transmembrane protein 50A)
- AGFG2 (ArfGAP with FG repeats 2)
- PLSCR4 (phospholipid scramblase 4)
- XAF1 (XIAP associated factor 1)
- DSE (dermatan sulfate epimerase)
- C1QL1 (complement C1q like 1)
- IFIT1 (interferon induced protein with tetratricopeptide repeats 1)
- PDCD6IP (programmed cell death 6 interacting protein)
- PODXL (podocalyxin like)
- UBA3 (ubiquitin like modifier activating enzyme 3)
- IFIT2 (interferon induced protein with tetratricopeptide repeats 2)
- LRRC42 (leucine rich repeat containing 42)
- NDRG4 (NDRG family member 4)
- BCL2L13 (BCL2 like 13)
- OAS3 (2'-5'-oligoadenylate synthetase 3)
- RRAS2 (RAS related 2)
- CPA4 (carboxypeptidase A4)
- KIFBP (kinesin family binding protein)
- CYP2C8 (cytochrome P450 family 2 subfamily C member 8)
- BTN3A3 (butyrophilin subfamily 3 member A3)
- LRRC61 (leucine rich repeat containing 61)
- OAS2 (2'-5'-oligoadenylate synthetase 2)
- CEP55 (centrosomal protein 55)
- RNH1 (ribonuclease/angiogenin inhibitor 1)
- PML (PML nuclear body scaffold)
- APH1B (aph-1B gamma-secretase subunit)
- IFI35 (interferon induced protein 35)
- PSG3 (pregnancy specific beta-1-glycoprotein 3)
- PINK1 (PTEN induced kinase 1)
- CYP21A2 (cytochrome P450 family 21 subfamily A member 2)
- RSAD2 (radical S-adenosyl methionine domain containing 2)
- PLEKHA2 (pleckstrin homology domain containing A2)
- OAS1 (2'-5'-oligoadenylate synthetase 1)
- HERC6 (HECT and RLD domain containing E3 ubiquitin protein ligase family member 6)
- ARMC9 (armadillo repeat containing 9)
- ADAM9 (ADAM metallopeptidase domain 9)
- SULT1A2 (sulfotransferase family 1A member 2)
- ZDHHC6 (zDHHC palmitoyltransferase 6)
- NECAP2 (NECAP endocytosis associated 2)
- LAMA4 (laminin subunit alpha 4)
- MELTF (melanotransferrin)
- HYI (hydroxypyruvate isomerase (putative))
- MX2 (MX dynamin like GTPase 2)
- BTN3A2 (butyrophilin subfamily 3 member A2)
- PDPN (podoplanin)
- EVC (EvC ciliary complex subunit 1)
- IFIT5 (interferon induced protein with tetratricopeptide repeats 5)
- CLIC4 (CLIC family member 4)
- NFYB (nuclear transcription factor Y subunit beta)
- SDF4 (stromal cell derived factor 4)
- LHFPL2 (LHFPL tetraspan subfamily member 2)
- PTGIS (prostaglandin I2 synthase)
- EFHD2 (EF-hand domain family member D2)
- CLDN11 (claudin 11)
- C1S (complement C1s)
- MX1 (MX dynamin like GTPase 1)
- PSG9 (pregnancy specific beta-1-glycoprotein 9)
- WDR44 (WD repeat domain 44)
- RARRES2 (retinoic acid receptor responder 2)
- GDF5 (growth differentiation factor 5)
- STX4 (syntaxin 4)
- HFE (homeostatic iron regulator)
- LXN (latexin)
- DPP4 (dipeptidyl peptidase 4)
- GALNS (galactosamine (N-acetyl)-6-sulfatase)
- UBE2L6 (ubiquitin conjugating enzyme E2 L6)
- FKBP15 (FKBP prolyl isomerase family member 15)
- HK1 (hexokinase 1)
- TLCD3A (TLC domain containing 3A)
- PSMB7 (proteasome 20S subunit beta 7)
- LAP3 (leucine aminopeptidase 3)
- DRAM1 (DNA damage regulated autophagy modulator 1)
- TAP2 (transporter 2, ATP binding cassette subfamily B member)
- CISD1 (CDGSH iron sulfur domain 1)
- USP18 (ubiquitin specific peptidase 18)
- AFAP1 (actin filament associated protein 1)
- SAMD9 (sterile alpha motif domain containing 9)
- REC8 (REC8 meiotic cohesin complex component)
- SNAP29 (synaptosome associated protein 29)
- PSMB6 (proteasome 20S subunit beta 6)
- CARHSP1 (calcium regulated heat stable protein 1)
- ABI3BP (ABI family member 3 binding protein)
- SULT1A1 (sulfotransferase family 1A member 1)

Low expression (419):
CD53, WNT6, ZNF142, MINDY1, LOC644450, CHIT1, LRRC8B, AIRE, SNTB1, CDR2L, EGR3, EFHC2, AIP, EXOSC1, TAC1, CAPN10, NXPE4, CHRM4, TES, KLK6, DBNDD1, HECW1, MAPK10, NAT9, MAGEB2,
ADARB2, SYT12, TLR1, FPR1, UPK2, PTPRS, CILP, FCGR2C, BICC1, KRT17, FGF4, KCNJ15, GGT1, TNFRSF10C, ANO2, PDK3, PLA2G7, SLC2A11, SH2D2A, SP1, GAB1, LMCD1, TUBAL3, FGB, DLX5,
ZNF324, TSHR, SLC29A2, COXFA4L2, YPEL1, GNA15, PRY, MAT1A, SLC22A7, OCM, RIMS1, ADGRG2, HTR1E, ERBB3, RAB6B, CA3, SECISBP2, LAPTM5, RABGAP1L, TRGV5, LEPROTL1, FASTKD1, HIGD1B, HSPA6, ANK1,
SCN3B, PDGFRA, SLC2A4, CAB39L, GCM1, RPE65, DGCR6L, RORB, CLDN8, KCNAB3, SLC4A8, KHK, DUSP9, CLPS, FXYD3, SPICE1, UTS2, KCNN4, ADAMTS9, GEMIN7, CCDC88C, SYN1, GPR50, HLA-DMB, FBXO46,
PIWIL1, OR7E19P, TCL1A, RPS16, IGLC1, PPM1A, NOSIP, WFDC8, NAA35, PSORS1C1, CCDC81, HSPB7, KIR2DS3, ITGA8, PAFAH1B3, MAP4K1, CHST10, CD28, NRXN1, PITPNC1, CHN2, TOX3, IRAK3, MMP19, DIXDC1,
DAPP1, CD36, NPRL2, DDC, RND2, SLC45A2, TFDP3, APOC4, ZNF45, ADAM3A, GSTM4, NR5A1, RAG1, PCDHB8, CLDN17, ACAP1, TMT1A, NPTXR, CYTH1, KIR2DL2, GML, MMP12, RBP4, SCAMP5, PARM1,
ANGEL1, DLEC1, FGF14, PNMT, SLC27A5, FPR3, PER2, CIITA, SCYL3, OTC, ALDH6A1, BRAF, SEMA3A, TLE6, FSTL4, F7, SEMA6C, TOM1L2, CLCN2, RPS6KA5, PRRX1, RPL13A, SLC28A2, PRKAR2B, BRD1,
INCENP, GPR65, CSH1, SPTA1, CTH, IGLJ3, PFKFB4, PTCRA, ATXN3, IGLV2-14, EMILIN2, FGF9, MS4A3, TSHB, ARHGAP25, SNCB, STAP1, GABRA6, ISG20L2, GDAP2, DPH5, TNNT2, ATP2B3, CSH2, CCDC102B,
PTH, ASB1, IL12A, HIC2, MEPE, DHRS9, LARS2, YLPM1, CAND2, EFNA2, RNF186, SETDB1, NEMF, RPS5, APOC2, NTHL1, R3HCC1, B4GALT3, ZNF695, SLC22A13, FMO1, CDSN, ACKR1, LPAR4, CEACAM4,
SERPINB10, OBP2A, MARK4, ACTN3, TP53, CAMK2D, MGST2, NR0B2, GPR31, AHCTF1, PLEK, RAI1, ADH1B, DMAC2L, ADAMTS8, IFNA14, CAV3, MTMR10, TRIM9, TRPV6, FMO5, CA5A, SEMA4G, PPP4R4, RIMS2,
ALLC, MGAT5, PELI2, EIF2B2, CCDC33, MNAT1, HBD, MYB, GIPR, LAD1, SPRR2C, TRAPPC6A, KCNA3, CEP131, ZNF154, CHMP7, IKZF3, SLC8A2, LAMB4, RYR3, ZP2, PLA2G4A, SDAD1, ACKR3, ZNF235,
RAPGEF1, CYP4B1, PART1, LIN7B, LYZL6, TGS1, FGF3, PDE6A, ZNF574, SNX27, ALKBH1, ALAS2, BMP5, PKP1, PPP2R5C, RASSF9, TPH1, ELAVL2, GSK3A, CYP2C9, PDE4D, ECEL1, KYNU, FOXE3, ZC3H13,
C1QA, GP9, GPR20, SELP, SERPINC1, SLC22A17, CCIN, CRYGA, RGS14, HAPLN2, PER1, SLC14A2, KRT84, MIA, SLC6A12, IL19, PIGA, SFRP5, NAALADL1, AFP, GP5, KMO, HIBCH, DENND1C, STAB1,
DCN, NR1H4, HOXC5, DNMT3L, TTF2, GALT, ALOX15B, RRS1, CD160, ACR, RPL18, TM4SF4, S100A12, PPP1R2C, ARHGEF7, PELI1, VIPR1, ZNF536, GSG1, SIX1, SRSF5, CLC, ZNF550, SETD3, ID2B,
SDK1, CYFIP2, STAT4, SLC15A1, HHCM, ECH1, COL15A1, SFTPD, PFKFB1, JCHAIN, LAMTOR5, GNAO1, ASIC4, SULT2B1, SERPINA3, PCDHA2, CDKL5, FHL3, HCRTR1, UBE2V2, RAB40B, PTPRT, CSN1S1, ANKZF1, FZD9,
PGM5, CPN1, NHEJ1, MXD1, FGFR4, ASMT, SPON1, PCDHB3, HEY2, MAGEC1, VTCN1, HAVCR1, BSN, TFAP4, CPLX3, MTERF4, CALY, SCD5, FDXR, KCNA10, OR11A1, MAPKAPK3, HNF4A, OR51E2, RANBP17,
GAGE7, IKZF4, H2AC13, TMPRSS15, NCAM2, SAG, SNRK, RAPGEF3, CDHR1, PLA2R1, RAB33B, DHX30, P2RX6, KRT76, CRADD, GRIN2D, MPO, IL18R1, TSPAN32
